Organism: Homo sapiens
Source: CellMarker 2.0
Tissue: Breast
Condition: Breast Cancer

Marker genes (2):
- GPR25 (G protein-coupled receptor 25): experiment (PMID 33958794)
- INPP5F (inositol polyphosphate-5-phosphatase F): experiment (PMID 33958794)

Cell type: Exhausted T(Tex) cell, Breast, Breast Cancer
Cell Ontology: CL:0011025
Papers: A single-cell map of intratumoral changes during anti-PD1 treatment of patients with breast cancer. Nature medicine 2021 (PMID 33958794)
